GO term: 3-butenylglucosinolate 2-hydroxylase activity
Species: Arabidopsis thaliana
Database: Gene Ontology annotations
Description: Catalysis of the reaction: gluconapin + a reduced electron acceptor + O2 = progoitrin + an oxidized electron acceptor + H2O.
Identifier: GO:0062131
Synonyms: But-3-enyl Glucosinolate-2-hydroxylase activity
Parent terms: is a dioxygenase activity
Aspect: molecular function
Evidence codes: IDA direct assay; IEA electronic annotation; IMP mutant phenotype

Genes annotated directly (1):
- AT2G25450 (2-oxoglutarate (2OG) and Fe(II)-dependent oxygenase superfamily protein): enables, IDA PMID:18945935; IMP PMID:18945935; IEA
